Disease: Lewy body dementia
Species: Xenopus tropicalis
Database: Alliance of Genome Resources disease annotations
Description: A dementia that is characterized by the development of abnormal proteinaceous (alpha-synuclein) cytoplasmic inclusions, called Lewy bodies, throughout the brain that results in progressive decline in mental abilities that has material basis in accumulation of alpha-synuclein, SCNA, (protein). The causal mutation might be in SCNA or SCNB or some other gene(s) but the end result is always accumulation of SCNA in Lewy bodies.
Identifier: DOID:12217
Synonyms: cortical Lewy body disease; dementia with Lewy bodies; diffuse Lewy body disease; DLB; Lewy body disease; Lewy body type senile dementia
Parent terms: is a Parkinsonism; is a dementia
Child terms with annotated genes: Parkinson's disease 4 (1)
Evidence codes: IEA electronic annotation

Associated genes (22):
- chrna4 (cholinergic receptor, nicotinic alpha 4): marker via orthology, IEA based on CHRNA4 (Hsa)
- elk1 (ELK1, member of ETS oncogene family): marker via orthology, IEA based on ELK1 (Hsa)
- igf1r (insulin like growth factor 1 receptor): marker via orthology, IEA based on IGF1R (Hsa)
- LOC100485189 (trypsin): implicated via orthology, IEA based on KLK6 (Hsa)
- nefl (neurofilament light chain): marker via orthology, IEA based on NEFL (Hsa)
- ngfr (nerve growth factor receptor): marker via orthology, IEA based on NGFR (Hsa)
- LOC100485347 (trypsin): implicated via orthology, IEA based on KLK6 (Hsa)
- apoe (apolipoprotein E): marker via orthology, IEA based on APOE (Hsa)
- anxa5 (annexin A5): marker via orthology, IEA based on ANXA5 (Hsa)
- snca (synuclein alpha): implicated via orthology, IEA based on SNCA (Hsa)
- septin4 (septin 4): marker via orthology, IEA based on SEPTIN4 (Hsa)
- nos2 (nitric oxide synthase 2): implicated via orthology, IEA based on NOS2 (Hsa)
- igf2 (insulin like growth factor 2): marker via orthology, IEA based on IGF2 (Hsa)
- gpr37 (G protein-coupled receptor 37 (endothelin receptor type B-like)): marker via orthology, IEA based on GPR37 (Hsa)
- tardbp (TAR DNA binding protein): marker via orthology, IEA based on TARDBP (Hsa)
- sncb (synuclein beta): implicated via orthology, IEA based on SNCB (Hsa)
- sncg (synuclein gamma): marker via orthology, IEA based on SNCG (Hsa)
- chrna7 (cholinergic receptor, nicotinic alpha 7): marker via orthology, IEA based on CHRNA7 (Hsa)
- LOC100487533 (trypsin): implicated via orthology, IEA based on KLK6 (Hsa)
- pcna (proliferating cell nuclear antigen): marker via orthology, IEA based on PCNA (Hsa)
- map2 (microtubule associated protein 2): marker via orthology, IEA based on MAP2 (Hsa)
- ccr2 (chemokine (C-C motif) receptor 2): marker via orthology, IEA based on CCR1 (Hsa)
